Organism: Mus musculus
Source: miEAA, GO Annotations indirect mature

microRNAs (131):
mmu-let-7b-5p, mmu-miR-105, mmu-miR-10a-5p, mmu-miR-10b-5p, mmu-miR-1195, mmu-miR-1198-5p, mmu-miR-1199-5p, mmu-miR-124-3p, mmu-miR-126a-5p, mmu-miR-129-5p, mmu-miR-1306-5p, mmu-miR-134-5p, mmu-miR-139-5p, mmu-miR-142a-3p, mmu-miR-149-5p, mmu-miR-150-5p, mmu-miR-151-5p, mmu-miR-155-5p, mmu-miR-15a-5p, mmu-miR-15b-5p, mmu-miR-16-5p, mmu-miR-17-5p, mmu-miR-181a-5p, mmu-miR-1906, mmu-miR-1907,
mmu-miR-190a-5p, mmu-miR-1936, mmu-miR-1943-5p, mmu-miR-1946a, mmu-miR-195a-5p, mmu-miR-1960, mmu-miR-1962, mmu-miR-1967, mmu-miR-1970, mmu-miR-1971, mmu-miR-1981-5p, mmu-miR-204-5p, mmu-miR-211-5p, mmu-miR-223-3p, mmu-miR-24-3p, mmu-miR-26a-5p, mmu-miR-291a-3p, mmu-miR-294-3p, mmu-miR-295-3p, mmu-miR-297a-5p, mmu-miR-297b-3p, mmu-miR-298-5p, mmu-miR-301b-3p, mmu-miR-302a-3p, mmu-miR-302b-3p,
mmu-miR-302d-3p, mmu-miR-3067-5p, mmu-miR-3073a-3p, mmu-miR-3078-5p, mmu-miR-3079-5p, mmu-miR-3082-5p, mmu-miR-3089-5p, mmu-miR-30e-5p, mmu-miR-31-5p, mmu-miR-3102-5p, mmu-miR-3105-3p, mmu-miR-3110-5p, mmu-miR-322-5p, mmu-miR-324-3p, mmu-miR-327, mmu-miR-329-3p, mmu-miR-335-3p, mmu-miR-339-5p, mmu-miR-340-5p, mmu-miR-342-3p, mmu-miR-344d-3p, mmu-miR-344e-3p, mmu-miR-344g-3p, mmu-miR-3470a, mmu-miR-3474,
mmu-miR-34b-5p, mmu-miR-362-3p, mmu-miR-362-5p, mmu-miR-374c-5p, mmu-miR-377-3p, mmu-miR-410-3p, mmu-miR-425-5p, mmu-miR-466a-3p, mmu-miR-466b-5p, mmu-miR-466c-5p, mmu-miR-466d-3p, mmu-miR-466d-5p, mmu-miR-466e-3p, mmu-miR-466f-3p, mmu-miR-466i-3p, mmu-miR-466i-5p, mmu-miR-466k, mmu-miR-466l-3p, mmu-miR-466l-5p, mmu-miR-466m-3p, mmu-miR-466n-3p, mmu-miR-466n-5p, mmu-miR-466o-3p, mmu-miR-466o-5p, mmu-miR-467g,
mmu-miR-485-5p, mmu-miR-497a-5p, mmu-miR-503-5p, mmu-miR-509-5p, mmu-miR-5107-5p, mmu-miR-5125, mmu-miR-5127, mmu-miR-5135, mmu-miR-541-5p, mmu-miR-546, mmu-miR-582-5p, mmu-miR-599, mmu-miR-665-3p, mmu-miR-669d-5p, mmu-miR-669f-3p, mmu-miR-669m-3p, mmu-miR-683, mmu-miR-692, mmu-miR-706, mmu-miR-709, mmu-miR-759, mmu-miR-760-3p, mmu-miR-7b-5p, mmu-miR-804, mmu-miR-875-3p,
mmu-miR-875-5p, mmu-miR-876-5p, mmu-miR-879-5p, mmu-miR-883a-3p, mmu-miR-883b-3p, mmu-miR-9-5p

microRNA set: centriolar satellite (GO:0034451)
